# ACVR1C (activin A receptor type 1C)

Organism: Homo sapiens
Source: KEA3, ARCHS4.coexp library
Content: genes co-expressed with the kinase across public RNA-seq samples

Co-expressed genes (300):
A1CF, ABCA5, ABCC8, ACACB, ACLY, ACO1, ACVR1B, ADH1B, ADIPOQ, ADIRF, ADRA2A, AGPAT2, AKAIN1, AKAP11, ALDH2, ANGPTL2, ANKRD65, ANXA10, AOC3, AQP7, AQP7P1, ARFGEF3, ATP2A3, ATP6AP2, ATP8A1,
ATP9A, BACE1, BTBD3, BTNL9, CACNA2D1, CACNB2, CADPS, CALM1, CASR, CCL14, CD300LG, CD36, CD46, CD99, CDC42BPA, CDC50B, CDH22, CDK14, CDKN2C, CELF3, CEP126, CHGA, CHGB, CHRDL1, CHRNB2,
CHST9, CIDEA, CIDEC, CLSTN2, CNTN1, CNTN4, COL15A1, CPE, CYP2U1, CYSTM1, DDR2, DEFB132, DGAT2, DNAJC12, DPP6, DPT, DYNLT3, ECM2, EDARADD, EGFL6, ELAPOR1, ELL2, ENPP2, ENTPD3, EPB41L4B,
ERLN, ERO1B, F10, FABP4, FADS2, FAM167A, FAM222A, FAP, FFAR1, FHL1, FMO2, FMOD, FNDC3A, FOXP4, FRMPD4, FXYD2, FZD4, G6PC2, GABRB3, GAD2, GC, GCG, GCH1, GCK, GHR,
GLS, GNAI1, GNAS, GPAM, GPD1, GPIHBP1, GPR119, GPR142, GPX3, GRK3, GSN, GYG2, HACD2, HADH, HEPACAM2, HMGCLL1, HOOK1, HS6ST3, HSPB6, IDS, INS, INS-IGF2, INSM1, ISL1, ISX,
ITGA7, ITIH5, KCNG3, KCNIP2, KCNK16, KCNMA1, KCNMB2, KIF12, KLB, KLHL2, LEP, LGALS12, LIPE, LMBRD1, LPL, LRP11, LVRN, MAFA, MAFB, MAN1A1, MANEAL, MAOA, MAP7D2, MEIS2, MEOX1,
MLXIPL, MNX1, MOB1B, MRAS, MRTFB, MTARC1, MTMR7, MTUS2, MXRA7, MYO3A, NAA20, NBEA, NEURL1, NEUROD1, NKX2-2, NKX6-1, NKX6-3, NOL4, NPR1, NR0B1, PALM2AKAP2, PALMD, PALS2, PAM, PAPSS2,
PARM1, PAX6, PCOLCE2, PCSK1, PCSK1N, PCSK2, PCSK9, PCYOX1, PDE3B, PDE8B, PDK4, PDX1, PDYN, PDZD2, PEMT, PER3, PFKFB2, PGRMC2, PLAAT3, PLAAT5, PLAGL1, PLCXD3, PLIN1, PLIN4, PNMA2,
PNPLA2, PPARG, PPL, PPP1R1A, PRXL2A, PTEN, PTGER3, PTPN3, PTPRN, PTPRN2, PTPRT, QPCT, RAB3B, RAB3C, RAP1GAP2, RASA4, RASA4B, RBP7, RETSAT, RFX6, RGS4, RGS7, RIN2, RIPPLY2, RNF224,
RPH3AL, RPS6KA3, RTN4, SAMD5, SAR1B, SCARB2, SCD, SCG2, SCG3, SCG5, SCGN, SEMA3G, SERINC1, SERTAD4BP, SESTD1, SH3GL2, SIK2, SIM1, SLC19A3, SLC29A1, SLC2A13, SLC30A8, SLC34A3, SLC4A10, SLC7A14,
SLC7A2, SLC7A8, SMARCA2, SORBS1, SORT1, SOWAHA, SSR4, SSTR1, SSTR3, ST18, ST8SIA3, STX1A, STXBP5L, SVOP, SYP, SYT13, SYT16, SYT7, TENM3, THRSP, TM4SF4, TMED8, TMEM179, TMEM200A, TMEM37,
TMEM59, TMEM61, TMEM63C, TMPRSS6, TMTC1, TMX4, TNS1, TNS2, TPD52, TRARG1, TSHZ1, TSPAN2, TSPYL1, TTR, TUSC3, UCN3, UNC13A, UNC80, USH1C, VIL1, VKORC1L1, VLDLR, VWA5B2, WASL, WFS1
